Organism: Homo sapiens
Source: Harmonizome dataset GO Biological Process Annotations
Set type: biological process
Association: gene-biological process associations from curated gene annotations
Measurement: association by literature curation

Genes (22):
AIF1, ANKRD17, ANXA1, APEX1, CDC45, CDC6, CDK10, CUL4A, CUL4B, CYP1A1, DDX3X, KCNA5, LSM10, LSM11, MDM2, MEPCE, MTBP, PLCB1, PLRG1, PPP1R1C, STXBP4, UBE2E2

Gene list: positive regulation of cell cycle g1/s phase transition
Any process that activates or increases the frequency, rate or extent of cell cycle G1/S phase transition. (Gene Ontology, GO_1902808)
Link: http://amigo.geneontology.org/amigo/term/GO:1902808
